# Febrile Neutropenia

Organism: Homo sapiens
Source: Rat Genome Database disease ontology annotations
Evidence codes: IEP expression pattern

Fever accompanied by a significant reduction in the number of NEUTROPHILS.

Genes annotated directly (1):
- CCL2 (C-C motif chemokine ligand 2): IEP PMID:23369970

Further genes annotated to more specific terms (8):
- ACE (angiotensin I converting enzyme)
- CYP3A5 (cytochrome P450 family 3 subfamily A member 5)
- FCGR3A (Fc gamma receptor IIIa)
- GSTP1 (glutathione S-transferase pi 1)
- ITPA (inosine triphosphatase)
- MBL2 (mannose binding lectin 2)
- MDM2 (MDM2 proto-oncogene)
- TP53 (tumor protein p53)

Identifier: DOID:9008313
Synonyms: Febrile Neutropenias
Parent terms: is a neutropenia
Child terms with annotated genes: Chemotherapy-Induced Febrile Neutropenia (8)
